Organism: Mus musculus
Source: miEAA, miRTarBase mature

microRNAs (1):
- mmu-miR-223-3p

microRNA set: Mt2
